GO term: GDP-dissociation inhibitor activity
Species: Rattus norvegicus
Database: Gene Ontology annotations
Description: Prevents the dissociation of GDP from a GTPase, thereby preventing GTP from binding.
Identifier: GO:0005092
Synonyms: GDI
Parent terms: is a GTPase regulator activity
Child terms with annotated genes: Rab GDP-dissociation inhibitor activity (2); Rho GDP-dissociation inhibitor activity (3)
Aspect: molecular function
Evidence codes: IBA biological aspect of ancestor; IDA direct assay; IEA electronic annotation; ISO sequence orthology; ISS sequence or structural similarity

Genes annotated directly (11):
- Arhgdig (Rho GDP dissociation inhibitor gamma): enables, IEA; ISO
- Chm (CHM Rab escort protein): enables, IEA
- Chml (CHM like Rab escort protein): enables, IEA
- Eif5 (eukaryotic translation initiation factor 5): enables, IBA
- Gdi1 (GDP dissociation inhibitor 1): enables, IEA; ISO
- Gdi2 (GDP dissociation inhibitor 2): enables, IEA
- Gpsm1 (G-protein signaling modulator 1): enables, IBA; ISO
- Ngb (neuroglobin): enables, ISS; ISO
- Rgs14 (regulator of G-protein signaling 14): enables, IDA PMID:15337739; IEA; ISO
- Sesn2 (sestrin 2): enables, IEA; ISO
- Sh3bp4 (SH3-domain binding protein 4): enables, ISS; IBA; ISO

Genes annotated directly: enables, ISO (5):
Ccdc88a, Gpsm2, Itgb1bp1, Ranbp1, Ranbp1l1

Further genes annotated to more specific terms (2):
- Arhgdia (Rho GDP dissociation inhibitor alpha)
- Arhgdib (Rho GDP dissociation inhibitor beta)
